Transcription factor: ATOH1 (atonal bHLH transcription factor 1)
Species: Homo sapiens
Database: ChEA3 tissue library, circulatory
Content: genes co-expressed with the factor in samples of this tissue

Co-expressed genes (300):
OR4S1, HOXD12, AC011513.3, TAAR5, RP11-1H8.6, MRM3P1, OR2Y1, OR2T29, OR2T5, TRAV7, CYCTP, DNM1P49, HMHB1, IFNA10, KRTAP9-8, OR7D4, REG3G, RP1-281E18.1, RP11-168J5.2, RP11-408E5.4, RP11-51L5.7, RP11-805L22.1, SOCS2P1, TRIM77BP, ZCCHC13,
OR10G1P, RP11-513D4.3, KRTAP4-4, OR4A11P, OR8B8, OR51A7, OR52E2, RP11-88L20.1, IQCF5, OR5BS1, GLYCAM1, RP11-1166P10.8, SNX3P1Y, OR5A1, OR7G3, AC007908.1, OR51S1, SETD6P1, OR3A5P, RP11-3M1.3, OR51G1, KRTAP20-4, OR2T34, TPRX1P1, KRTAP6-3,
SLC6A18, HNRNPMP2, TRAV25, OR13H1, TRBV25OR9-2, IFNA14, CRYGB, KRTAP19-3, VN1R40P, OR56A1, PADI6, SPPL2C, CXorf66, GJB1, DEFB118, ZNRF4, OR5D18, SPMIP7, OR51A4, OR2T3, CST9, CATSPER4, OR4X1, OR1M1, OR4K14,
RP1-81D8.5, KIF2B, MSGN1, OR8K5, TEKTL1, KCNK16, FEZF1, OR4S2, OR4B1, KRT76, FAM181A, KRTAP10-2, KIR2DL1, KRTAP10-8, IGHV1OR21-1, ISX, OR4D6, TCP11X1, PRM2, TM4SF5, MRGPRG, HTR1A, RP11-293B20.2, ACTRT2, RP1-200G19.1,
NEUROG3, LGALS16, IGHV3OR16-15, BPIFB2, OR52A1, RP11-216M21.9, OR13A1, CCT8L2, ANHX, AC104451.2, KRT33A, KLK12, VN1R4, FRG2EP, OR10H5, KRT85, NXF2, CLDN25, OR14A2, KRT71, FAM236A, OR56A3, KIR2DL3, KRTAP10-4, MRGPRX1,
ZNF648, KRTAP16-1, KIR3DL3, EIF4E1B, BPIFA1, CPXCR1, INS, RETNLB, OLIG3, LMX1A, TRIM42, CRYGC, S100A7P3, OR4K17, OR5J2, SLC6A19, ZNF971P, CBY2, CYP2A7P1, OR8B4, OR5V1, RP11-583F24.4, OR8G1, CDX4, OR10D3,
OR4D9, GLYATL3, DEFB126, RP11-529P9.1, RFX6, OR5AU1, AC004899.3, OR6V1, FCN2, OR10G8, FAM47A, OR2G3, OR52E4, TRAV1-1, OR4D10, OR1G1, RP5-859I17.3, OR51D1, DEFB119, FGF4, COL6A5, LRRC52, OR13C2, TGIF2LX, PGLYRP3,
OR10P1, ALOX15P2, WFDC10A, TFAMP2, SLC22A12, LINC02572, PRAMEF12, RNF17, OR4L1, LRFN2, OR10H4, GRXCR1, OR6B2, MS4A18, MORC1, OR4M1, RP11-1137G4.4, TGM6, GPR31, NEUROG1, OR11G2, RP11-257I8.1, OR2AJ1, ALPI, TUBA3GP,
MAS1L, CRHR1, NLRP4, RP11-1033H12.3, TMEM247, DSCR4, PITPNM3, ADGRA1, PCDH8, LRIT1, UMOD, PSKH2, TRAV29DV5, NKX6-3, SLC22A24, AVPR1B, OR52K2, GSTA3, MYF6, CLRN2, PRSS56, CRISP1, PRG3, NPVF, GC,
OR2A14, H4C7, OR6B1, AC254560.1, TBATA, USH1C, GOT1L1, RP11-351O2.2, PCARE, HTR3D, GARIN5B, APCS, CPLX2, ADRA1B, OR4H12P, SPATA31D1, GPR25, SLC22A7, NUP210P1, NEU2, FAM30B, SIGLEC29P, LCN8, TMEM174, MUC22,
KRTAP10-7, SCP2D1, FSHR, AL022345.11, LCE4A, LCN9, OTOL1, AGXT2, DRD3, SERPINA4, SPATS1, KRTAP24-1, OR10W1, IFNA2, OR3A1, OR3A4P, OR4K13, TGM7, OR56B3P, OR14K1, OR4D5, KRTAP4-11, SMR3B, CLEC6A, LRRC72,
OR2L5, OR6K2, ABCG8, POU2AF2, TMEM202, TAS2R40, OR9I1, SLC17A1, RBBP8NL, ADAD1, PDHA2, PRSS3P3, SPINK2, GPR149, KRTAP10-11, RTL4, SEMG2, MAGEB4, CRCT1, HERC2P3, OR51F2, TGIF2LY, AC084121.17, SPATA31E3P, DKK2
